USE1
Homo sapiens, Harmonizome dataset Pathway Commons Protein-Protein Interactions

unconventional SNARE in the ER 1 homolog (S. cerevisiae).  (NCBI Entrez Gene Database, 55850)

Link: http://www.ncbi.nlm.nih.gov/gene/55850
Set type: interacting protein
Association: protein-protein associations from low-throughput or high-throughput protein-protein interaction data
Measurement: association by data aggregation

Genes (690):
ABI1 ABR ACAP2 ACOT11 ACSF2 ACTN4 ADAM10 ADRM1 AGK AHNAK AIDA AKT1S1 ANAPC7 ANKFY1 ANKRD11 ANXA1 ANXA11 ANXA2 ANXA3 ANXA4 ANXA5 ANXA6 ANXA7 ANXA9 AP1G1
AP1M2 AP1S1 AP2A1 AP2A2 AP2B1 AP2M1 AP3B1 AP3D1 AP3M1 AP3S1 APP APPL2 ARAF ARAP1 ARAP3 ARCN1 ARF1 ARF4 ARF6 ARFGEF1 ARFGEF2 ARFRP1 ARHGAP1 ARHGAP17 ARHGAP18
ARHGAP35 ARHGAP8 ARHGEF1 ARHGEF10L ARHGEF2 ARHGEF26 ARL1 ARL15 ARL2 ARL5A ARL6IP1 ARL8A ARL8B ASAH1 ASPSCR1 ATG3 ATG5 ATG7 ATM ATP6V0C ATP6V0D1 ATP6V1A ATP6V1B2 ATP6V1C1 ATP6V1C2
ATP6V1D ATP6V1E1 ATP6V1G1 ATP6V1H ATR BAIAP2 BAZ1A BAZ1B BCAP29 BCAP31 BCCIP BET1 BIN1 BLOC1S1 BLOC1S2 BLOC1S4 BLOC1S5 BLOC1S6 BNIP1 BSCL2 CAB39 CACYBP CADPS2 CALM1 CALR
CANX CASK CCDC50 CCND1 CDC23 CDC42 CDC42BPB CDC42BPG CDC42SE2 CDC5L CDIPT CDK1 CDK11A CDK4 CDK5 CENPV CFL1 CHD3 CHD4 CHEK1 CHMP1A CHMP1B CHMP2A CHMP5 CHMP6
CHP1 CIB1 CISD2 CKAP5 CLASP2 CLCN7 CLN5 CLPB CLTA CLTC CNN2 CNPY3 COG3 COG4 COG5 COMMD3 COPB1 COPB2 COPE COPG1 COPZ1 CPLX1 CPNE1 CPNE3 CREB3
CSNK1A1 CSNK1D CSNK2A2 CTNNB1 CTNND1 CTSA CUX1 DCTN2 DCTN3 DGKK DGKQ DIAPH1 DIDO1 DNM1L DNM2 DNMBP DOCK1 DOCK5 DOCK6 DOP1B DST DTNBP1 DUSP3 DYNC1H1 DYNC1I2
DYNC1LI1 DYNC1LI2 DYNLL1 DYNLRB1 ECSIT EGFR EHD1 EHD4 EIF2B1 EIF2B2 EIF2B3 EIF2B4 EIF2B5 EIF2D ELMO3 EPB41L2 EPB41L5 EPHA2 EPHB2 EPS8 EPS8L2 EPS8L3 ERBB3 ERBIN ERGIC1
ERGIC2 ERGIC3 ERLIN1 ERLIN2 EXOC1 EXOC2 EXOC3 EXOC4 EXOC5 EXOC6 EXOC7 EXOC8 EXPH5 FERMT1 FGD3 FGD4 FIG4 FLII FLNB FLOT1 FNBP1L FRMPD3 GAA GADD45GIP1 GALC
GAPVD1 GBA1 GBF1 GDI2 GIGYF2 GLYR1 GM2A GNA11 GNAI1 GNAI2 GNAI3 GNAQ GNAS GNB1 GOLGA7 GOLIM4 GOLPH3 GOLPH3L GOLT1B GOPC GOSR1 GOSR2 GPRC5A GRB2 GRIPAP1
GRTP1 GSK3B GTPBP1 HAUS1 HAUS3 HAX1 HCFC1 HGS HIP1 HIP1R HLA-B HLA-C HNF4A HOOK1 HOOK2 HSPA1B HTT ILK ILKAP IPCEF1 IQGAP1 IQGAP2 IQGAP3 IRF9 IST1
ITPK1 JAK1 KHDRBS1 KIF11 KIF1A KIF20B KIF2A KIF4A KIF5B KIFC1 KLC1 KLC2 KLC4 KNTC1 LAMP1 LAMP2 LAMTOR3 LANCL1 LEMD3 LGMN LGR5 LIN7C LMO7 LRBA LRCH4
LRP10 LSG1 LYN MAD2L1 MAP1S MAP2K2 MAP2K3 MAP2K4 MAPK1 MAPK13 MAPK14 MAPK3 MAPK7 MAPK8 MAPK8IP3 MAPKAPK2 MAPKAPK3 MAPRE1 MARK2 MCM2 MOB1B MON2 MOSPD2 MTOR MVB12A
MVP MYH9 MYO6 MYO7B MYOF NAAA NAGLU NAPA NAPG NCAPG NCSTN NEDD1 NEK6 NEK9 NEU1 NF1 NF2 NIBAN2 NKIRAS2 NRAS NRBP1 NSF NSMCE3 NUDC NUP50
OSBP OSBPL10 OSBPL11 OSBPL3 OSBPL8 OXSR1 PACSIN2 PCTP PCYOX1 PDCD4 PDCD6 PDCD6IP PDS5A PDS5B PDZD8 PGAM5 PHB1 PHB2 PHLDA2 PHLDA3 PICK1 PIK3C2B PIK3R1 PIK3R4 PIN1
PITPNA PITPNB PITPNM1 PKN2 PLA2G4A PLA2G4B PLEC PLEK2 PLEKHA1 PLEKHA2 PLEKHA5 PLEKHA7 PLEKHF2 PLEKHG3 PLEKHH1 PLIN3 PLS1 PMF1 PPM1A PPM1B PPP1CA PPP1CB PPP1R7 PPP1R9B PPP2CA
PPP2R1B PPP2R2A PPP4R3A PPP5C PPT1 PRAF2 PRKAA1 PRKAB1 PRKAG1 PRKAR2A PRKCD PRKDC PSAP PSEN1 PTK2 PTK2B PTP4A1 PTPN1 PTPN6 PTPN9 RAB10 RAB11B RAB13 RAB14 RAB17
RAB18 RAB19 RAB1A RAB1B RAB20 RAB21 RAB23 RAB25 RAB2A RAB33B RAB35 RAB3GAP1 RAB3GAP2 RAB43 RAB5A RAB5B RAB5C RAB6A RAB7A RAB8A RAB9A RABAC1 RABEP1 RABL2A RABL3
RABL6 RAC1 RACGAP1 RACK1 RALA RALB RAN RANBP1 RANBP17 RANGAP1 RAP1A RAP1GDS1 RAP2B RAPGEF4 RASL11A RB1 RBX1 REPS1 RHEB RHOA RHOF RHOG RHOT1 RHOT2 RIC8A
RIF1 RIMS1 RIN1 RINT1 RMND1 ROCK1 RPS6KA1 RPS6KA3 RPS6KA4 RPS6KA5 RRAS RRAS2 RSF1 RSU1 RTN3 RUFY1 SACM1L SAR1A SCAMP1 SCAMP2 SCAMP3 SCAMP4 SCARB2 SCFD1 SCFD2
SCP2 SCYL1 SDF4 SEC22B SEC23A SEC31A SEC61A1 SEC61B SEC61G SEL1L SELENBP1 SEPTIN10 SEPTIN11 SEPTIN14 SEPTIN2 SEPTIN7 SEPTIN8 SEPTIN9 SFT2D2 SFT2D3 SGK3 SH2D3A SH3BP1 SH3GL2 SH3GLB1
SH3GLB2 SHB SHD SIGMAR1 SKP1 SLC25A33 SLC30A9 SMAD2 SMAD4 SMC1A SMC2 SMC3 SMC4 SNAP23 SNAP29 SNAPIN SNF8 SNPH SNTB2 SNX1 SNX12 SNX13 SNX14 SNX15 SNX17
SNX2 SNX27 SNX3 SNX4 SNX5 SNX6 SNX7 SNX8 SNX9 SPC25 SPECC1L SPTBN1 STAG1 STAM STAMBPL1 STARD10 STARD5 STARD7 STAT1 STAT3 STAT5A STAT5B STAT6 STEAP3 STK38
STK39 STOML2 STX12 STX16 STX17 STX18 STX3 STX4 STX5 STX7 STXBP2 STXBP3 SWAP70 SYK SYNE2 SYNJ2BP TAGLN2 TAOK1 TAOK3 TAP1 TAP2 TBC1D1 TBC1D10B TBC1D15 TBC1D17
TBC1D4 TBC1D9B TEC TELO2 TFRC TGFBRAP1 TJP1 TJP2 TLN1 TLN2 TM9SF1 TMED1 TMED10 TNFAIP8 TNK1 TOM1 TP53BP2 TPX2 TRAPPC3 TRAPPC4 TRAPPC5 TRIM24 TRIM28 TRRAP TSC1
TSG101 TTC19 TTI1 TUBGCP2 TXLNA TXLNG UBC UCHL3 UHRF1 ULK3 UNC93B1 URGCP USH1C USO1 USP8 USP9X VAC14 VAMP3 VAMP7 VAMP8 VAPA VAPB VASP VAV2 VIPAS39
VPS11 VPS16 VPS18 VPS25 VPS26A VPS28 VPS29 VPS33A VPS33B VPS35 VPS36 VPS37B VPS39 VPS45 VPS4A VPS4B VPS51 VPS52 VRK1 VTA1 VTI1A WASF2 WASH2P WASHC2A WASHC4
WASHC5 WASL WDFY1 WDFY3 WLS XPO4 XPO7 XPOT YIF1A YKT6 ZFPL1 ZFYVE1 ZW10 ZWILCH ZWINT
